Set: kidney cortex necrosis
Species: Homo sapiens
Database: Harmonizome dataset DISEASES Text-mining Gene-Disease Association Evidence Scores
Set type: disease
Association: gene-disease associations from automated text-mining of biomedical literature
Measurement: association by text-mining

Genes (21):
SLC22A12 GPT CYP2B6 CCR8 APEH PLG FBXL20 ST8SIA2 F2 SERPING1 C3 SERPINF2 PIGA CDKN2A PLAT GSTP1 PLA2G1B SPP1 PLAU PROS1 SERPINE1
